# Stromal cells in Spleen

Organism: Homo sapiens
Source: Enrichr library Descartes Cell Types and Tissue 2021
Set type: marker genes of a cell type
Resource: https://descartes.brotmanbaty.org/bbi/human-gene-expression-during-development/

Genes (44):
TMTC1 SCTR NPY5R DNM3OS KLHL29 LRRC3B TACR3 P3H2-AS1 ENPP7P4 PHACTR3 KCNMB2 PRR16 ESRRG EYA1 PGM5P1 NPAS3 KLHL13 MAPK10 LSAMP NR2F2-AS1 UNC5C LYPD6B RARB TPH2 CIBAR1-DT
CNTNAP2 MIR1245A CADPS KBTBD11-OT1 ST6GALNAC5 LINC00632 ZNF804B PKNOX2 CACNA1D MKX SYNPR CDH7 RBMS3 CARMN LRRC4C ADRA1B GLIS3 OVCH1 NPM1P10
